GO term: MAP kinase tyrosine/serine/threonine phosphatase activity
Species: Homo sapiens
Database: Gene Ontology annotations
Description: Catalysis of the reaction: MAP kinase serine/threonine/tyrosine phosphate + H2O = MAP kinase serine/threonine/tyrosine + phosphate.
Identifier: GO:0017017
Synonyms: dual-specificity MAP kinase phosphatase activity
Parent terms: is a protein tyrosine/serine/threonine phosphatase activity; is a MAP kinase phosphatase activity
Aspect: molecular function
Evidence codes: IBA biological aspect of ancestor; IDA direct assay; IEA electronic annotation; ISS sequence or structural similarity

Genes annotated directly (3):
- DUSP1 (dual specificity phosphatase 1): enables, IEA; ISS
- DUSP6 (dual specificity phosphatase 6): enables, IDA PMID:8670865; IEA; IBA
- DUSP7 (dual specificity phosphatase 7): enables, IDA PMID:9788880; IEA; IBA

Genes annotated directly: enables, IEA (6):
- DUSP14 (dual specificity phosphatase 14)
- DUSP18 (dual specificity phosphatase 18)
- DUSP2 (dual specificity phosphatase 2)
- DUSP21 (dual specificity phosphatase 21)
- DUSP4 (dual specificity phosphatase 4)
- DUSP5 (dual specificity phosphatase 5)

Genes annotated directly: enables, IEA; IBA (4):
DUSP9 DUSP8 DUSP16 DUSP10
